Set: PMC5876660 F3
Species: Homo sapiens
Database: Enrichr library PFOCR Pathways 2023
Study: PMC5876660
Set type: genes read from a pathway figure of a published paper
Resource: https://pfocr.wikipathways.org/

Genes (13):
- IRAK1 (interleukin 1 receptor associated kinase 1)
- IRAK4 (interleukin 1 receptor associated kinase 4)
- IRF3 (interferon regulatory factor 3)
- IRF7 (interferon regulatory factor 7)
- MYD88 (MYD88 innate immune signal transduction adaptor)
- TANK (TRAF family member associated NFKB activator)
- TBK1 (TANK binding kinase 1)
- TLR4 (toll like receptor 4)
- TLR7 (toll like receptor 7)
- TLR8 (toll like receptor 8)
- TLR9 (toll like receptor 9)
- TRAF3 (TNF receptor associated factor 3)
- TRAF6 (TNF receptor associated factor 6)
